vascular element
Mus musculus, Alliance of Genome Resources curated wild-type expression

Identifier: EMAPA:35993
Parent terms: part of vascular system
Child terms with annotated genes: blood vessel (2077); central nervous system vascular element (197); liver vascular element (20); lymphatic vessel (30); vascular plexus (78); alimentary system vascular element (22); respiratory system vascular element (206); capillary bed (29); spleen vascular element (6)
Aspect: anatomical structure
Further genes annotated only to more specific terms: 2171

Genes expressed here (31):
- Acvrl1 (activin A receptor, type II-like 1): (TS15, RNA in situ) PMID:12970115
- Adam10 (a disintegrin and metallopeptidase domain 10): (TS22, RNA in situ) PMID:34321999
- Aplnr (apelin receptor): (TS16, RNA in situ) PMID:37037405
- Apod (apolipoprotein D): (TS22, RNA in situ) PMID:34321999
- Cbx2 (chromobox 2): (TS24, immunohistochemistry) PMID:15899914
- Cdh5 (cadherin 5): (TS25, RNA in situ) PMID:8555485
- Efnb2 (ephrin B2): (TS20, knock-in reporter) PMID:11729236
- Eva1b (eva-1 homolog B): (TS22, RNA in situ) PMID:34321999
- Flt4 (FMS-like tyrosine kinase 4): (TS23, immunohistochemistry) PMID:11279005
- Gas6 (growth arrest specific 6): (TS22, RNA in situ) PMID:34321999
- Gjc1 (gap junction protein, gamma 1): (TS22, RNA in situ) PMID:34321999
- Glra2 (glycine receptor, alpha 2 subunit): (TS22, RNA in situ) PMID:34321999
- Hbq1a (hemoglobin, theta 1A): (TS22, RNA in situ) PMID:34321999
- Ica1 (islet cell autoantigen 1): (TS22, RNA in situ) PMID:34321999
- Itsn2 (intersectin 2): (TS22, RNA in situ) PMID:34321999
- Kdr (kinase insert domain protein receptor): (TS25, RNA in situ) PMID:8555485
- Nkd1 (naked cuticle 1): (TS22, RNA in situ) PMID:34321999
- Nr5a1 (nuclear receptor subfamily 5, group A, member 1): (TS24, immunohistochemistry) PMID:15899914
- Olfml3 (olfactomedin-like 3): (TS22, RNA in situ) PMID:34321999
- Pecam1 (platelet/endothelial cell adhesion molecule 1): (TS15, immunohistochemistry) PMID:28348210; (TS15, immunohistochemistry) PMID:24891386; 3 more
- Plxnd1 (plexin D1): (TS22, RNA in situ) PMID:34321999
- Ptprb (protein tyrosine phosphatase receptor type B): (TS23, knock-in reporter) PMID:17360632
- Rhoj (ras homolog family member J): (TS22, RNA in situ) PMID:34321999
- Sema6a (sema domain, transmembrane domain (TM), and cytoplasmic domain, (semaphorin) 6A): (TS22, RNA in situ) PMID:34321999
- Sema6d (sema domain, transmembrane domain (TM), and cytoplasmic domain, (semaphorin) 6D): (TS22, RNA in situ) PMID:34321999
- Skil (SKI-like proto-oncogene): (TS17, RNA in situ) PMID:8834472; (TS14, RNA in situ) PMID:8834472
- Slc6a6 (solute carrier family 6 (neurotransmitter transporter, taurine), member 6): (TS22, RNA in situ) PMID:34321999
- Sned1 (sushi, nidogen and EGF-like domains 1): (TS22, RNA in situ) PMID:34321999
- Thbd (thrombomodulin): (TS15, knock-in reporter) PMID:8681807
- Tpm1 (tropomyosin 1, alpha): (TS22, RNA in situ) PMID:34321999
- Vezf1 (vascular endothelial zinc finger 1): (TS17, RNA in situ) PMID:9986727
